K63-linked deubiquitinase activity
Candida parapsilosis CDC317, Gene Ontology annotations

Hydrolysis of a ubiquitin unit from a ubiquitinated protein linked via the Lys63 residue of ubiquitin.

Identifier: GO:0061578
Synonyms: K63-specific deubiquitinase activity; Lys63-specific deubiquitinase activity
Parent terms: is a deubiquitinase activity
Aspect: molecular function
Evidence codes: IEA electronic annotation

Genes annotated directly (1):
- CPAR2_205130 (ubiquitin-specific protease): enables, IEA
